Organism: Mus musculus
Source: MSigDB 2026.2.Mm, Mammalian Phenotype Ontology

Members (5):
- Ctsk (cathepsin K)
- Ngfr (nerve growth factor receptor (TNFR superfamily, member 16))
- Ptpn6 (protein tyrosine phosphatase, non-receptor type 6)
- Ntrk1 (neurotrophic tyrosine kinase, receptor, type 1)
- Lamc2 (laminin, gamma 2)

Gene list: MP_ULCERATED_AUTOPOD
inflammatory, often suppurating lesions on the paws; often become necrotic
Exact source: MP:0000578
